E2F3 (E2F transcription factor 3)
Homo sapiens, ChEA3 tissue library, prostate

Content: genes co-expressed with the factor in samples of this tissue

Co-expressed genes (300):
YWHAG JPT1 MIEF1 CCT6A SMIM13 FBXO45 TSR1 MTPN DLAT PIGW CBX3 UBE3C MARS2 HNRNPF NETO2 TFRC DLD SFXN1 ME1 TMEM97 RMI1 YWHAE AP1S1 C1QBP SMNDC1
MRS2 PRPS1 RFC3 OPA1 FARSB NEIL2 EIF4A1 POLR1B SMKR1 UTP18 LMNB1 PTGES3 MTFR1 CDC23 COX5A GRPEL1 FAF2 CNOT7 HSPD1 NUP88 ATIC NOL11 FAM86JP MRPL47 TCP1
ELAVL1 XPO7 MBLAC2 DHX33 MRPL15 SMG8 ETF1 ATP5F1B TAF5 RPA1 WRAP53 TOMM22 CBX2 SLC25A13 VARS1 MTCH2 DCUN1D5 PODXL2 HAUS6 DDX21 COPS3 GTPBP4 IPO11 RPL22L1 CCT2
AIMP2 CCT8 MDH2 TRMT10C CNOT6 RUVBL1 AIF1L KPNA2 AIFM1 UMPS LRRC58 PPAT CENPQ TMX2 GRSF1 UQCRFS1 IPO7 NCBP2AS2 TMEM185B F12 CACYBP PDXP ACTL6A EIF3J VDAC1
CDCA2 TIMM8A PIK3R4 TIMELESS POLE3 LYSMD2 CDK5R1 HNRNPK NOLC1 DBF4 SKA3 NOP16 ERVMER34-1 GSR EN2 MRPL3 ZW10 TUBB ZNF232 BZW2 MCAT FOXRED2 PAICS DSCC1 NUP205
ARHGAP19 CCNB1 ABCF2 MMP15 HMBS PBK ENOPH1 ATP5MF-PTCD1 PDSS1 ALOX15 MAK16 EIF4G1 DUSP9 PPIA FOXM1 ENTR1 SEPHS1 LHX2 RP11-564D11.3 EPOP FANCI KARS1 SCML2 ZBTB9 PRELID3B
COX10 CBX1 EIF3B XPOT MCTS2 RTN4IP1 FASTKD5 LARS2 SLC39A8 CCT3 AOC2 FZD9 HDAC2 FAM81A NCAPG2 SLC7A1 TSLIG3A MRPS27 CLUH MAGEA3 MTFR2 NLN MRPL37 MESP2 NOP2
POLD2 DDX28 EIF4H PIMREG PSME3 NDC1 JADE3 REEP4 MRPS16 MRPL45 GPI SLC39A14 WNT10B PET117 RAD23B GAL TIMM17A SPDL1 SET MAGEA6 CSAG1 NT5DC2 DHX9 ZBTB33 CDC6
NPM1 C6orf120 IL17D DLL3 LSM4 CDC25A SLC25A10 COQ3 FKBPL TRUB1 SHMT1 MRPL44 LEO1 DEPDC1B YARS2 DHFR H2AZ1 CS DDX1 SSBP1 AHSA1 NUDT16L2P EIF2S1 CYREN HASPIN
DDIAS CASP2 CNOT9 STARD7 POMP GPAM TTLL12 HSPH1 SMIM45 KDM1B NKRF CCNE1 PCCB GINS1 SRPK1 GMPS DARS2 MIS12 RARS1 MPP2 MRM3 PGAM1 EMC6 OIP5 PSMD12
PSMC2 NUSAP1 HNRNPL HMMR ERCC6L FIGNL1 KNSTRN PDCD5 CENPA FRAT2 XTBD1 PLK1 VKORC1L1 NUS1 GTF3A MRPL12 CSTF2 ZBTB6 PIERCE1 DBR1 DCK PDX1 PEX12 DIAPH1 RCC1
HJURP MAGEA2 HSPE1 PRELID1 PRR7 PLAA QSOX2 SLC25A15 IMPDH1 ABCB6 SLC25A11 MTHFD1 TIMMDC1 AFG3L2 MCM10 CAPRIN1 STRAP EID2 FADS2 GOT1 CCT5 GFM2 CENPU ETV2 FH
